# SPAG9

Organism: Homo sapiens
Source: miEAA, miRTarBase mature

microRNAs (34):
- hsa-let-7a-3p
- hsa-let-7b-3p
- hsa-let-7e-5p
- hsa-let-7f-1-3p
- hsa-miR-122-5p
- hsa-miR-1257
- hsa-miR-1284
- hsa-miR-130b-5p
- hsa-miR-141-5p
- hsa-miR-192-5p
- hsa-miR-193b-3p
- hsa-miR-200a-3p
- hsa-miR-215-5p
- hsa-miR-218-5p
- hsa-miR-27b-3p
- hsa-miR-300
- hsa-miR-323b-3p
- hsa-miR-335-5p
- hsa-miR-3529-3p
- hsa-miR-3611
- hsa-miR-375-3p
- hsa-miR-381-3p
- hsa-miR-4666a-3p
- hsa-miR-4753-3p
- hsa-miR-484
- hsa-miR-578
- hsa-miR-581
- hsa-miR-593-3p
- hsa-miR-6818-3p
- hsa-miR-6895-3p
- hsa-miR-877-3p
- hsa-miR-9-5p
- hsa-miR-95-5p
- hsa-miR-98-3p
